GO term: long-term synaptic depression
Species: Bos taurus
Database: Gene Ontology annotations
Description: A process that modulates synaptic plasticity such that synapses are changed resulting in the decrease in the rate, or frequency of synaptic transmission at the synapse.
Identifier: GO:0060292
Synonyms: long term synaptic depression
Parent terms: is a regulation of synaptic plasticity; is a negative regulation of synaptic transmission
Aspect: biological process
Evidence codes: IBA biological aspect of ancestor; IEA electronic annotation; ISS sequence or structural similarity

Genes annotated directly (6):
- SLC24A1 (solute carrier family 24 member 1): involved in, IBA
- SLC24A2 (solute carrier family 24 member 2): involved in, IBA
- SORCS2 (sortilin related VPS10 domain containing receptor 2): involved in, IEA
- PICK1 (protein interacting with PRKCA 1): involved in, ISS
- ARF1 (ADP ribosylation factor 1): involved in, ISS
- PRRT1 (proline rich transmembrane protein 1): involved in, IEA
